# mitotic cell cycle arrest

Organism: Homo sapiens
Source: Harmonizome dataset GO Biological Process Annotations 2015
Set type: biological process

The process in which the mitotic cell cycle is halted during one of the normal phases (G1, S, G2, M). (Gene Ontology, GO_0071850)

Genes (14):
GADD45GIP1, CDKN1A, PNPT1, DDIAS, DUSP1, RGCC, E4F1, MCPH1, TP53, GADD45A, MAGI2, CDKN1B, NKX3-1, FAP

Link: http://amigo.geneontology.org/amigo/term/GO:0071850
